Organism: Homo sapiens
Source: Probes & Drugs

Targets (4):
- CAVIN4 (caveolae associated protein 4): covalent
- MURB: covalent
- MURD: covalent
- MURE: covalent

Compound: PD138914
